Organism: Danio rerio
Source: Gene Ontology annotations
Aspect: cellular component
Evidence codes: IBA biological aspect of ancestor; IEA electronic annotation

Genes annotated directly (1):
- glmnb (glomulin, FKBP associated protein b): part of, IBA

Genes annotated directly: part of, IEA (6):
- cul2 (cullin 2)
- cul3a (cullin 3a)
- cul4a (cullin 4A)
- cul4b (cullin 4B)
- cul5a (cullin 5a)
- cul5b (cullin 5b)

Further genes annotated to more specific terms (103):
klhl36, klhl24a, klhl41a, dcaf6, si:dkey-192l18.9, klhl21, klhl2, arih1, cks2, keap1b, klhl17, ddb2, ambra1a, spop, fbxl3l, si:rp71-68n21.9, keap1a, klhl3, klhl13, zswim5, anapc1, klhl35, anapc15, pef1, lrrc41,
anapc2, asb11, fbxl8, dda1, anapc4, klhl38a, fbxo25, klhl5, klhl6, klhl22, zyg11l, fbxo4, klhl40b, amn1, si:dkey-23n7.10, klhl7, ccnf, spoplb, klhl38b, cdc26, klhl25, dcaf15, fzr1b, klhl41b, fbxl7,
mad2l2, ivns1abpa, fbxo9, klhl20, kctd13, fbxo44.1, fbxl5, klhl40a, dcaf12, fbxo15, spsb4a, anapc5, fbxl15, trpc4apb, fem1a, anapc13, kbtbd12, fbxo48, ube2s, klhl12, cdc20, dcaf13, ambra1b, fbxl20, crbn,
kbtbd8, ivns1abpb, nccrp1, si:ch211-256e16.3, fbxo22, dmac2, si:dkey-229b18.3, spopla, fem1c, klhl10a, klhl26, kctd17, anapc10, klhl15, dcaf17, dcaf10, anapc7, fbxl6, dtl, fbxo45, fbxw11b, zyg11, dcaf8, skp2, zswim8,
fbxl16, klhl29, enc1

GO term: cullin-RING ubiquitin ligase complex
Any ubiquitin ligase complex in which the catalytic core consists of a member of the cullin family and a RING domain protein; the core is associated with one or more additional proteins that confer substrate specificity.
Identifier: GO:0031461
Synonyms: CRL complex; cullin complex
Parent terms: is a ubiquitin ligase complex
Child terms with annotated genes: anaphase-promoting complex (13); SCF ubiquitin ligase complex (29); Cul2-RING ubiquitin ligase complex (8); Cul3-RING ubiquitin ligase complex (43); Cul5-RING ubiquitin ligase complex (3); Cul4-RING E3 ubiquitin ligase complex (16)
